# NR1H4 (nuclear receptor subfamily 1 group H member 4)

Organism: Homo sapiens
Source: TransmiR v3, literature

Activated microRNAs (4):
- hsa-mir-122: PMID 26302777
- hsa-mir-144: PMID 23519696
- hsa-mir-29a: PMID 21511916
- hsa-mir-451: PMID 23519696

Repressed microRNAs (3):
- hsa-mir-199a: PMID 22265968
- hsa-mir-199a-1: Huh-7, EMSA, ChIP, Luciferase reporter assay; PMID 34774795
- hsa-mir-34a: PMID 20185821, 20689156
